Factor: Crx (cone-rod homeobox)
Organism: Mus musculus
Source: ChIP-Atlas target genes
Method: ChIP-seq peaks within 1 kb of the transcription start site, averaged over public experiments; at most 1,000 genes are listed

Genes ranked by mean peak score (1000):
Kcnv2 Ing2 Med24 Lbhd1 Rgs9 Thyn1 Acad8 Unc119 Wdr17 Thap4 Gzmm Rom1 Eml3 Rbp3 Plekhb1 Bicdl1 Kdm4c Gngt2 Cplx4 Cipc Prcc Tdrd7 Samd11 Fyco1 Pde6g
Apbb1 Lrit1 Rp1l1 Tpd52 Add3 Zfand6 Uqcrq Hscb Chek2 Gpr152 Cabp4 Pcare E2f3 Rgs20 Abca4 Zfp444 Grcc10 Kcne2 Pou2f1 Pex5l Zfp317 Rdh12 Pla2g5 Guca1a Sag
Ankrd33 Gnb3 Slc17a7 Fam149a H2ac25 Rspry1 Psme3ip1 Cacna2d4 Msra Phyhd1 Grk1 Kpna2 Zbtb22 Chst12 Spmip8 Paqr4 Ccdc63 Rab43 Taar7e Pdc Naif1 Heatr1 Cyth2 Bbs4 Ubxn6
Hdgfl2 Evi5l Rpl10a Ush2a Zfyve19 Dnajc17 Erc1 Prph2 Gucy2e Pdzd2 Men1 Gnat1 Pcnx3 Map3k11 N4bp2l2 Epb41l2 Clasp1 Acaa1a Mpp4 Rangrf Gm5165 Zfp960 Aipl1 Katna1 Dnal4
Ric8b Mybphl Fgd4 Cstf3 Zfp180 Elmod2 Tob2 Plch2 Isoc2b Abcf2 Nudt13 Prxl2b Khsrp Zfp574 Zfp78 Slc24a1 Syne3 Fsbp Surf6 Akr1e1 Ift27 Slc35b1 Lactbl1 Bmf Nrl
Hsd17b12 Fry Ndst1 Ube2j1 Pitpnm1 Virma Slc1a7 Mapk6 Ctbp2 Gpr108 Slco4a1 Rpl23a B4galt1 Myd88 Prcp Ddias Tma7 Ccdc51 Kcnj1 Mrps14 Nicn1 Gngt1 Cnga1 Rcvrn Med6
H4c3 Tmx1 Trak1 Trim2 Rp1 Cfap20 Pmm1 Med16 Gtf2ird1 Ttc41 Hsp90b1 Saxo6 Prcd Cngb1 Nr2e3 Kat7 Ahr Os9 Rbm25 Sp2 1700001K19Rik Crx Mad2l1 Ostc Ccdc126
Zdhhc17 BC051019 Impg2 Vtn Serinc4 Hypk Scrn2 Rpgrip1 Zfp207 Eif3e Egflam Zbtb5 Syt1 Alpl Naa50 Atp6v1a Rdh8 Ppp2r1a Cactin Zbtb18 Poc5 Impg1 Vps18 Homer3 Ablim1
Kbtbd8 Fbxo27 Rtbdn Rabl3 Gtf2e1 Ndufaf3 Nfkbiz Psmb8 Dnai4 Mier1 Ska2 Prr11 Gadd45a Elac1 Osbp2 Nup85 Raver2 Sntb2 Krr1 Ptp4a3 Herc3 Mpp7 Hsbp1 Trim3 Sp1
Rufy3 Rrs1 Mro Ppp1r10 Srgap2 Fam72a Acsl1 Guk1 Vps28 Rps27a Clhc1 Celf3 Urm1 Ifrd2 Rpusd1 Chtf18 Exoc4 Slc25a44 Zfp97 Tcerg1 Slc18a1 Crocc Mpv17l2 Dad1 Abhd4
Ppfia2 Ccdc177 Zmym4 Fam219a Dnai1 Ppm1n Zfp689 Arhgef2 Ankhd1 Aldh3a2 Snx10 Rtn4 Gtpbp2 Gm51425 Mbd3 Cdk19 Plk5 Emc7 Dennd6a Ankrd40 Rabgef1 Cops4 Ubap1l Vps37c Prpf8
Mcf2l Ptgr2 Prdm4 Rangap1 Nufip2 Dcaf11 Megf8 Aip Metap2 Sirt2 Nfkbib Tbc1d32 Pprc1 Rnf5 Cic Atp5mc1 Clcn3 Smim40 Trappc2b Zfp623 Ybx1 Stom Gm38396 Tmx2 Med19
Por Tcf3 Rps19 Cds1 Ahctf1 Ubxn11 AU022252 Kmt2d Flad1 Bzw2 Ccdc24 Ptpn23 Rps9 Riok2 Fam53b Mettl17 Phf12 Ckmt1 Tmed1 Gcc1 Hexim2 Sec22a Npc2 Isca2 Pgap3
Trafd1 Coq8a Grina Psmd5 Tnrc6b Arhgap28 Arhgap40 Zfp622 Dhrs3 Dact3 Stat3 Rtl6 Tbc1d23 Man2a2 Gm6712 Yif1a Slc16a1 Calr3 1700030K09Rik Crlf3 Slc4a7 Slc35e3 Imp4 Vma22 Chmp5
Bag1 Rad54l Ppef2 Tmem218 Zfp955b Fbxl19 Kmt5c Pxn Atp7b Alg11 Banp Qtrt2 Ccdc191 Rbm42 Txnl4b Dhx38 Tmcc2 Fnbp4 Zfp369 Pcdhac2 Mapre3 Zkscan5 Ngdn Msrb1 P3h1
Poc1a Got2 Plekhb2 Hbp1 Smim44 Zzef1 Cyb5d2 Rs1 Stil Arl6 Phf14 Coxfa4 Hmgb2 Ptrhd1 Cenpo Camk1g Mrps28 Rbm15 Eif3c Chchd3 Hnrnpul1 Zswim8 U2af2 Maz Cnot1
Ubap1 Tspan31 Rpf1 Stk11ip Phc2 Zfp428 Mindy4 Uap1 Sap30bp Recql5 Leprot Tmem9 Cdk13 Prdm10 Knl1 Lta4h H2bc4 H2ac6 Gsk3a Smpd1 Rhobtb1 A930033H14Rik Lmbr1l Gucy2f Rho
Jmjd1c Abhd11 Sdccag8 Cep170 Anp32e Katnal2 Pigf Cript Bet1 Paf1 Med29 Septin4 Ndufa3 Cplx3 Snx11 Slc22a29 Dnm1 Vcp Bbs9 Zscan22 Eif4a1 Anapc15 Hip1 Slc38a9 Kbtbd3
Aasdhppt Napb Sdhaf4 Vbp1 Etnk1 Peli3 Cct4 Ano2 Ddrgk1 Tial1 Rfx1 H4c1 Zkscan1 Nucb2 Abcc10 Gba1 Igfn1 Ccdc171 Pnpla3 Hjurp A730008H23Rik Rsrp1 Pdzph1 Slc29a2 Kyat1
Timm21 Fbxo15 Zdhhc12 Gss 1700008O03Rik Zc3h4 Tbc1d14 Katnb1 Alg14 Slc22a30 Lrit2 Arhgap26 Pop7 Ccp110 Ahcyl1 Ppp1r35 Jam2 Ing4 Prkn Pacrg Oasl1 Fgfr3 Ciao2a Rasgrf2 Ndufs8
Fam169a Actl6a Zfp955a Sptlc2 Zranb3 R3hdm1 A130010J15Rik Zscan26 9430015G10Rik Nxnl1 Map4k1 Fam161a Eif3k Ddx39b Ubl5 Fbxl12 Adgrv1 Eml2 Dlg4 Lrit3 Prkar1b Dnaaf5 Wdr19 Tbc1d10b Mylpf
Siglecl1 Mettl3 Gpsm1 Sec61b Alg2 Krt73 Traf7 Rplp2 Got1 Zfp869 Ttyh3 Oscar Nek2 H2ax Zbtb37 Pex2 Ifitm10 Hexim1 Acin1 1700123O20Rik Tnfaip3 Rpl9 Lias Tyw2 Rpl18a
Tmem87a Ganc Rps26 Etfrf1 Dnai7 Upf3b Mad2l1bp Fbxo46 H3c1 Tysnd1 Pex16 Ddb2 Trappc12 Pafah2 Ripk2 Prkcsh Nip7 Mnt Cog8 Odad3 Hspa9 Ankrd12 Zfp386 Son Gart
Tpmt Kdm1b Zdhhc6 Vti1a Fdxr Tmem135 Fzd4 Cirbp Akt2 Nutf2 Rplp1 Psph Cct6a Tmem65 Lims1 Tdrkh Psma1 Nfatc2ip Tomm40l Apoa2 Zfp91 Lpxn Mzf1 Nr6a1 Tufm
Prr14 Vps11 Pcm1 Eif2ak3 Cnot7 Pde6a Ankmy2 Zfp738 Lpin2 Hnrnpa1 Cbx5 Plppr2 Neil2 Max Rps29 Cnot6l Farsa Serpini1 Pdcd10 Hgh1 Tdrd5 Phf23 C1qtnf12 Stk35 Fam76b
Cep57 Xrcc4 Tmem167 Mmut Cenpq Hspbp1 Hspa4 Cdc42ep3 Cox7a2l Cdv3 Ccdc107 Nop14 Grk4 Mettl8 Dcaf17 Bsdc1 Tgfb3 Spring1 Rnft2 Eif1ad Banf1 Snx15 Atg4c Tmed7 Eif1a
Tulp1 Scamp3 Gphr Slc3a2 Prmt5 Asmt Nsun5 Nop53 Med11 Top2b Sde2 Rd3 Alkbh7 Dhx8 Vcl Gabarapl2 Lgr6 Mcrs1 Mphosph8 Zfc3h1 Thap2 Spty2d1 Usp5 Ttc33 Spink10
Kctd7 Fbxo38 Copz1 Npc1 Usp22 Pabpn1 Timm13 Strip1 St6galnac5 Luc7l Actr1a Ino80c G3bp1 Osbp Mphosph6 Arhgap39 Tecr Nat14 Tsacc Nr1d2 Gps2 Cct3 Polr2e Dux Miip
Fv1 Dnajc16 Cenpu Dnajc18 Zfp128 Pcca Impdh1 Zfp871 Tonsl Gbf1 Zfp112 Ptma Tcea1 Mef2c Jun Wdpcp Mdh1 Esco2 Usp6nl Cwc25 Cs Prtg Mpc2 Dcaf6 Erich1
Siva1 Rcan1 Cdk20 Ehbp1 Snrpd3 Gucd1 Llgl2 Snta1 Lin37 Get4 Mthfsl Nucleolin Nat10 Akirin2 Stat2 Cln8 Slc33a1 Paxx Taf6l Slc39a9 Rps11 Erh Mxd4 Pwwp2a Trip4
Csnk1g1 Ppip5k1 Chrac1 Tomt Lamtor1 Ggps1 Arid4b 6430571L13Rik Psmf1 Rogdi Rab7 Ints9 Hmbox1 Haus6 Bub1b Zfp263 Rab40c Nim1k Hcn1 Ranbp3 Cckbr Myh11 Uvrag Ccnj Thrb
Slc5a6 Atraid Plcd3 Atp5f1b Acbd4 Gpbp1 Gnat2 Miox Lrch4 Ufl1 Utp6 Hnrnph2 Gla Cdk12 Pias3 Tubd1 Rps6kb1 Stoml2 Esrrg Gtpbp1 Dpp9 Slc30a6 Lrrc49 Med23 Cox7c
Cldn34c1 Wdr6 Igbp1 Calr Phb1 Xiap Pcx Cops9 Ccndbp1 Arr3 Ndufa10 Asf1b Wfs1 Polr3k Zfp605 Drosha 6030458C11Rik Tox4 Rab2b Nphp4 Kcnab2 Sin3a Tmed10 Slc12a6 Fhit
Dctn1 Cnot10 Vmac Ndufa11 Zfp729a Wdcp Inpp5a Pts Pnn Morf4l2 Kif22 Shroom3 Ppp1r11 Etfdh 4930579G24Rik Prdm9 Fbxo48 Tbp Ndufa12 Vta1 Msantd4 Ccng2 Zfp219 Zcchc8 Snrpa
Sik2 BC024978 Togaram1 Mark2 Klhl28 Inka2 Pcyt1b Ank3 Ifngr1 Lrp2bp Dnm2 Brpf1 Smim26 Rbm8a Ppan Nxt1 Usp36 Rbm48 Pex1 Txndc9 Riiad1 Eif5b Aph1a Nolc1 Sft2d1
Map7 3300002I08Rik Rgmb Dcaf15 Taf5 Drd4 Lman2 Tmem205 Ccdc159 Atp6v1f Tmem209 Ssmem1 Nlk Bace1 Ppp1r12b Cstf2t Tnpo2 Naaa Mtus1 Cenpa Tmub2 Prpf40a Arl6ip6 Tmem126b Sf3b6
Bdh1 Tom1l2 Gpank1 Drc3 Csnk2b Rmnd5b Zfp213 Mllt3 Kdm4d Cwc15 Hikeshi Hddc3 Invs Erp44 Slc12a5 Rrp9 Parp3 Mthfs Apeh Rpl13a Pfkm Gatad2a 2310011J03Rik Pin1 Kdm4a
Ube2s Rpl32 Mcc Pars2 Dffa Nsun4 Hacl2 Cntln Pole3 4933430I17Rik Ppme1 C2cd3 Ctu1 Nsa2 Gfm2 Adcy6 Rpl35a Iqcg Thap11 Gm10654 Dcaf1 Zfp810 Zcwpw1 Mepce Zfp143
Dusp5 Tmtc3 Psmd1 Cep290 Mrpl11 Scnm1 Lysmd1 Dhrs7b Top1 Tnpo1 Tedc1 Dcp1a Shld1 Egln1 Kcnc3 Ccar2 Ddi2 Dars2 Gtf2ird2 Caml Ctr9 Eaf2 Dnajc6 Rpl38 Zc3h11a
Zbed6 Add1 Sarnp Ormdl2 Nbeal2 Tomm20 Guca1b Mak Sirt4 Ambra1 Lima1 Rabac1 Zmat5 Zfp708 Uqcr10 Mvb12a Sac3d1 Preb Map3k14 Fam161b Coq6 Tspan14 Trappc9 Zc3h6 Ap3m1
